Organism: Candida albicans SC5314
Source: Gene Ontology annotations
Aspect: cellular component
Evidence codes: IBA biological aspect of ancestor; IDA direct assay; IEA electronic annotation

Genes annotated directly (5):
- CAALFM_C406770WA (metal cation transporter): is active in, IBA
- RAC1 (Rho family GTPase): is active in, IBA
- CLC1 (Clc1p): located in, IEA
- GPR1 (Gpr1p): located in, IDA PMID:27941860
- FLC1 (putative flavin adenine dinucleotide transporter): located in, IDA PMID:16717099

Shown not to apply (1):
- WH11 (Wh11p): located in, IDA PMID:8760936

Further genes annotated to more specific terms (143):
- VTI1 (v-SNARE protein)
- CAALFM_C207810WA (uncharacterized protein)
- CAALFM_CR10390WA (TRAPP subunit)
- VPS35 (retromer subunit)
- CAALFM_C203410WA (uncharacterized protein)
- CAALFM_CR05310WA (uncharacterized protein)
- CAALFM_C205290CA (uncharacterized protein)
- SEC4 (Rab family GTPase)
- CRN1 (Crn1p)
- SNX4 (Snx4p)
- AGE1 (Age1p)
- CAALFM_C200870WA (uncharacterized protein)
- YPT53 (Rab family GTPase)
- APE2 (metallo-aminopeptidase)
- VPS28 (ESCRT-I subunit protein)
- CAALFM_CR03960CA (uncharacterized protein)
- CAALFM_C405160CA (uncharacterized protein)
- CAALFM_C703970CA (uncharacterized protein)
- SAR1 (Arf family GTPase)
- CAALFM_C107590CA (uncharacterized protein)
- ERP5 (Erp5p)
- NHX1 (bifunctional K:H/Na:H antiporter)
- CAALFM_CR03130WA (uncharacterized protein)
- EMP46 (Emp46p)
- CDC42 (Rho family GTPase)
- SIT1 (siderophore transporter)
- SEC26 (coatomer subunit beta)
- CAALFM_C302580CA (uncharacterized protein)
- CAALFM_C111600WA (uncharacterized protein)
- VPS53 (Vps53p)
- CHS6 (Chs6p)
- USO1 (Uso1p)
- CAALFM_C602720CA (uncharacterized protein)
- CAALFM_CR08430WA (uncharacterized protein)
- NEO1
- PEP8 (retromer subunit)
- DOP1
- CAALFM_C104340CA (uncharacterized protein)
- CAALFM_CR03600CA (coatomer subunit zeta)
- PGA63 (Pga63p)
- VPS34 (phosphatidylinositol 3-kinase)
- VPS24 (ESCRT-III subunit protein)
- VPS36 (ESCRT-II subunit protein)
- VPS41 (Vps41p)
- EMP24 (Emp24p)
- CAALFM_C304360WA (uncharacterized protein)
- VPS3
- CAALFM_CR07640CA (uncharacterized protein)
- YPT7 (Ypt7p)
- APL5 (Apl5p)
- VPS33 (tethering complex ATP-binding subunit)
- CAALFM_C307130WA (cornichon family protein)
- SLA2 (Sla2p)
- APL2 (Apl2p)
- SEC21 (coatomer subunit gamma)
- RET2 (coatomer subunit delta)
- SEC2 (guanine nucleotide exchange factor)
- CAALFM_C502830WA (uncharacterized protein)
- VPS8 (CORVET complex membrane-binding subunit)
- VPS23 (ubiquitin-binding ESCRT-I subunit protein)
- VPS15 (ubiquitin-binding serine/threonine protein kinase)
- CAALFM_C503140CA (uncharacterized protein)
- GEF2 (Gef2p)
- CAALFM_C210470CA (uncharacterized protein)
- CAALFM_C301720CA (coatomer subunit alpha)
- SEC23 (GTPase-activating protein)
- CAALFM_C400590CA (uncharacterized protein)
- CAALFM_C307280CA (uncharacterized protein)
- CAALFM_C108340CA (uncharacterized protein)
- HSE1 (ESCRT-0 subunit protein)
- CAALFM_C100320WA (retromer subunit)
- APM1 (Apm1p)
- CTA1 (Cta1p)
- ERV25 (Erv25p)
- ENT3 (Ent3p)
- CHS5 (Chs5p)
- CAALFM_C604370WA (uncharacterized protein)
- CAALFM_C202800WA (uncharacterized protein)
- SEC24 (COPII subunit)
- CAALFM_C602180WA (uncharacterized protein)
- ENT2
- CAALFM_C406650WA (sorting nexin 1)
- VPS21 (Rab family GTPase)
- CAALFM_CR05700CA (protein transporter YIF1)
- CAALFM_C402670WA (beclin 1)
- CAALFM_C102510WA (uncharacterized protein)
- CHC1 (clathrin heavy chain)
- APL4 (Apl4p)
- CAALFM_CR01080WA (uncharacterized protein)
- CAALFM_C302080WA (uncharacterized protein)
- ERV46 (Erv46p)
- CAALFM_C500080CA (coatomer subunit epsilon)
- CAALFM_C110840CA (uncharacterized protein)
- CAALFM_C200490WA (uncharacterized protein)
- VPS54
- CAALFM_C504860CA (uncharacterized protein)
- CAALFM_C700790WA (uncharacterized protein)
- VPS22 (ESCRT-II subunit protein)
- CAALFM_CR04410WA (uncharacterized protein)
- LKH1 (bifunctional aminopeptidase/epoxide hydrolase)
- CAALFM_C105120WA (amino acid transporter)
- STV1 (Stv1p)
- FAB1 (1-phosphatidylinositol-3-phosphate 5-kinase)
- CAALFM_C202840CA (uncharacterized protein)
- SEC13 (GTPase-activating protein)
- MON2 (Mon2p)
- SNF7 (ESCRT-III subunit protein)
- CAALFM_C701660CA (uncharacterized protein)
- VPS2 (ESCRT-III subunit protein)
- EMP70 (Emp70p)
- YPT52 (Rab family GTPase)
- SEC27 (coatomer subunit beta')
- CAALFM_C105320CA (uncharacterized protein)
- APM4 (Apm4p)
- CAALFM_C111920WA (uncharacterized protein)
- CAALFM_C400420CA (uncharacterized protein)
- CAALFM_C105980WA (1-phosphatidylinositol 4-kinase)
- VPS52 (Vps52p)
- YPT72 (Rab family GTPase)
- VPS16 (tethering complex subunit)
- CAALFM_C304780CA (uncharacterized protein)
- RIM20 (Rim20p)
- VPS27 (ESCRT-0 subunit protein)
- YPT31 (Rab family GTPase)
- VPS9
- SSO2 (syntaxin)
- VPS13 (membrane morphogenesis protein)
- VPS4 (AAA family ATPase)
- ABG1 (Abg1p)
- BUD7 (exomer complex subunit)
- BOI2 (Boi2p)
- CSU57
- SEC22 (SNAP receptor)
- VPS11 (tethering complex subunit)
- GVP36 (Gvp36p)
- TEP1 (putative phosphatidylinositol-3,4,5-trisphosphate 3-phosphatase)
- CAALFM_C603520CA (uncharacterized protein)
- CAALFM_C405790WA (transport protein particle complex II subunit)
- VPS17 (retromer subunit)
- PEP3 (tethering complex subunit)
- PEP1 (type I sorting receptor)
- BRO1 (Bro1p)
- APL1

GO term: cytoplasmic vesicle
A vesicle found in the cytoplasm of a cell.
Identifier: GO:0031410
Parent terms: is a intracellular vesicle; part of cytoplasm
Child terms with annotated genes: GARP complex (3); endosome (92); Golgi-associated vesicle (17); transport vesicle (26); coated vesicle (51); endocytic vesicle (8); cytoplasmic vesicle membrane (62); secretory vesicle (2)
